Oryza meyeriana: curated Gene Ontology annotations
Source: UniProt-GOA
Evidence codes: ISS sequence or structural similarity

plastid (cellular component, GO:0009536)
- matK (Maturase): located in, ISS PMID:10588717
